microRNA set: regulation of gastrulation
Species: Homo sapiens
Database: miEAA, miRPathDB GO Biological process mature

microRNAs (7):
hsa-miR-1185-1-3p hsa-miR-143-3p hsa-miR-152-3p hsa-miR-29a-3p hsa-miR-29b-3p hsa-miR-29c-3p hsa-miR-34a-3p
